# chronic myelomonocytic leukemia

Organism: Drosophila melanogaster
Source: Alliance of Genome Resources disease annotations
Evidence codes: IEA electronic annotation

A chronic leukemia characterized by monocytosis, increased monocytes in the bone marrow, variable degrees of dysplasia, but an absence of immature granulocytes in the blood.

Associated genes (3):
- E(z) (Enhancer of zeste): implicated via orthology, IEA based on EZH2 (Hsa)
- Tet (Ten-Eleven Translocation (TET) family protein): implicated via orthology, IEA based on TET2 (Hsa)
- Utx (Utx histone demethylase): implicated via orthology, IEA based on Kdm6a (Mmu)

Identifier: DOID:0080188
Synonyms: chronic myelomonocytic leukemias
Parent terms: is a chronic leukemia; is a myelodysplastic/myeloproliferative neoplasm; is a myeloid leukemia
